Relations of Homo sapiens ALDH1L1 in curated interaction databases, through Pathway Commons

ALDH1L1 interacts with AGR2 (BioGRID) [PMID 30575818]; ALDH1L2 (IntAct/BioGRID) [PMID 28514442, 33961781]; APPBP2 (IntAct/BioGRID) [PMID 32296183]; BAP1 (BioGRID) [PMID 34591877]; C3orf62 (IntAct) [PMID 35016035]; CCDC88C (IntAct/BioGRID) [PMID 28514442, 33961781]; CCNF (BioGRID) [PMID 36114006]; CLUAP1 (BioGRID) [PMID 29615496]; DCAF7 (IntAct) [PMID 35016035]; FAM90A1 (IntAct) [PMID 35016035]; GDI1 (BioGRID) [PMID 35831314]; HNF4A (BIND) [PMID 14988562]; HSCB (IntAct/BioGRID) [PMID 28380382]; HSP90AA1 (BioGRID) [PMID 29979702]; HSP90B1 (BioGRID) [PMID 29979702]; JAZF1 (IntAct) [PMID 35016035]; MAPT (IntAct/BioGRID) [PMID 35063084, 35831314]; MSH2 (BioGRID) [PMID 35831314]; PNPLA2 (BioGRID) [PMID 33961781]; PRNP (IntAct/BioGRID) [PMID 29791485]; PSMC1 (BioGRID) [PMID 29979702]; PSMC2 (BioGRID) [PMID 29979702]; PSMC3 (BioGRID) [PMID 29979702]; PSMC4 (BioGRID) [PMID 29979702]; PSMC5 (BioGRID) [PMID 29979702].
ALDH1L1 interacts with PSMD1 (BioGRID) [PMID 29979702]; PSMD12 (BioGRID) [PMID 29979702]; PSMD14 (BioGRID) [PMID 29979702]; SIRT4 (IntAct) [PMID 25525879]; SLC2A5 (BioGRID) [PMID 33961781]; STUB1 (BioGRID) [PMID 29979702]; UBQLN2 (BioGRID) [PMID 30442662]; USP11 (BioGRID) [PMID 29979702]; USP47 (BioGRID) [PMID 29979702]; USP7 (BioGRID) [PMID 29979702]; USP9X (BioGRID) [PMID 29979702]; ZRANB1 (BioGRID) [PMID 35944360].